Organism: Homo sapiens
Source: Probes & Drugs

Targets (4):
- ALDH1A1 (aldehyde dehydrogenase 1 family member A1): biochemical pActivity 4.75
- LMNA (lamin A/C): biochemical pActivity 4.85
- MAPT (microtubule associated protein tau): biochemical pActivity 4.6
- RORC (RAR related orphan receptor C): biochemical pActivity 4.9

Compound: WAY-386220
